Organism: Homo sapiens
Source: Gene Ontology annotations
Aspect: biological process
Evidence codes: IBA biological aspect of ancestor; IEA electronic annotation; IGI genetic interaction; IMP mutant phenotype; ISS sequence or structural similarity; TAS traceable author statement

Genes annotated directly (17):
- ACTN1 (actinin alpha 1): involved in, IMP PMID:23434115
- CASP3 (caspase 3): involved in, TAS PMID:18309324
- CASP9 (caspase 9): involved in, TAS PMID:18309324
- CIB1 (calcium and integrin binding 1): involved in, ISS
- CLEC1B (C-type lectin domain family 1 member B): involved in, IBA
- GATA1 (GATA binding protein 1): involved in, IMP PMID:10700180; IMP PMID:11675338; IMP PMID:12483298
- MEF2C (myocyte enhancer factor 2C): involved in, ISS
- MPIG6B: involved in, ISS; IBA
- MPL (MPL proto-oncogene, thrombopoietin receptor): involved in, IBA
- MYH9 (myosin heavy chain 9): involved in, IMP PMID:12237319
- NBEAL2 (neurobeachin like 2): involved in, IMP PMID:21765411; IBA
- PTPRJ (protein tyrosine phosphatase receptor type J): involved in, IMP PMID:30591527
- TPM4 (tropomyosin 4): involved in, IMP PMID:28134622; IMP PMID:35170221; IEA
- TUBB1 (tubulin beta 1 class VI): involved in, IEA
- VPS33A (VPS33A core subunit of CORVET and HOPS complexes): involved in, ISS
- WDR1 (WD repeat domain 1): involved in, IEA
- ZFPM1 (zinc finger protein, FOG family member 1): involved in, IGI with GATA1 PMID:11675338

GO term: platelet formation
The process in which platelets bud from long processes extended by megakaryocytes.
Identifier: GO:0030220
Synonyms: platelet extrusion
Parent terms: is a myeloid cell differentiation; is a anatomical structure formation involved in morphogenesis; part of platelet morphogenesis
